Gene set: Secernentea Infections
Species: Homo sapiens
Database: Enrichr library Rare Diseases GeneRIF ARCHS4 Predictions
Set type: genes associated with a disease
Resource: https://www.ncbi.nlm.nih.gov/gene/about-generif

Genes (200):
PTPRE, PILRA, PSTPIP1, LILRB3, ELL, MOB3A, EFHD2, AQP9, RASSF5, GBP2, CYTH4, TLR8, HLA-A, CASP4, HLA-E, SECTM1, IL1RN, VASP, IL17RA, TLR4, MX2, ABTB1, EHD1, PLCB2, FGR,
CDC42SE1, SBNO2, CSF1R, CD300LB, UNC93B1, FCGRT, STX11, TLR1, PLEKHO2, NFAM1, TYROBP, ITGAX, NCF1B, HCLS1, IRF1, GMIP, MGAT1, TNFRSF1B, NOD2, TRIM25, MMP19, OSCAR, HCK, EVI2B, SIRPB1,
MAN2B1, NADK, ADORA2A, AKNA, ELF4, GPSM3, PLAUR, PFKFB3, PIK3AP1, NCF2, ADGRE2, DOCK8, CD68, TRAF1, SPI1, AOAH, HELZ2, ARRB2, CD53, MYO1G, DHX58, TMEM127, SOCS3, VSIR, ARHGAP25,
ITGAM, GRN, ALOX5, PLEKHO1, SLC43A2, AP5B1, SIGLEC9, BCL3, CCR1, MPEG1, OGFR, MYO1F, TYMP, DOCK2, MVP, GPR132, APOBR, PPM1M, GNAI2, CLEC4E, NFKB1, ADA2, LGALS9, NCF4, LCP1,
CEBPB, PSAP, LITAF, SIRPA, HK3, CSF2RB, GPR84, RAPGEF1, ZC3H12A, LYN, RNF149, RHOG, TNFAIP2, NINJ1, APBB1IP, PTAFR, PIK3R5, CHST11, MYO9B, FOSL2, SIGLEC1, LAPTM5, CLEC7A, TLR2, CD4,
WIPF1, CORO1A, WAS, TOM1, ARHGAP27, VAV1, RNF19B, FMNL1, CHST15, LILRB2, CYTH1, NCF1, AMPD3, LILRB4, PTPN6, ACSL1, LSP1, CYBB, EHBP1L1, RPS6KA1, TCIRG1, CD14, RELB, IFI30, THEMIS2,
C3AR1, TAP1, LCP2, IL6R, PRKCD, ADCY7, PPP1R18, ZNFX1, IL10RA, LRRC25, TNIP1, NCF1C, CTSS, LILRB1, FCER1G, CD274, SMAP2, NCKAP1L, DDX60L, ARHGAP30, PIK3CD, TBXAS1, RIN3, NLRC5, ARAP1,
SLC15A3, EMILIN2, CD163, C5AR1, SQOR, ADGRE5, STAT6, STK40, NFKB2, CTSZ, LILRA6, NPL, CCR5, IL4R, SELPLG, N4BP1, TGFB1, TLN1, ARHGAP45, ICAM1, TNFRSF14, HLA-B, ADAM8, MOB3C, IFNGR2
